# regulatory ncRNA processing

Organism: Homo sapiens
Source: Harmonizome dataset GO Biological Process Annotations 2025
Set type: biological process
Association: gene-biological process associations from curated gene annotations
Measurement: association by literature curation

Genes (37):
AGO1, AGO2, AGO3, AGO4, DDX4, DICER1, EXD1, FKBP6, GPAT2, HENMT1, MAEL, MOV10L1, PIWIL1, PIWIL2, PIWIL3, PIWIL4, PLD6, PNLDC1, PRKRA, PUM1, PUM2, SND1, SNIP1, SPOUT1, TARBP2,
TDRD1, TDRD12, TDRD6, TDRD7, TDRD9, TDRKH, TERT, TEX15, TRIM71, TSNAX, ZC3H7A, ZC3H7B

Link: http://amigo.geneontology.org/amigo/term/GO:0070918
